Organism: Homo sapiens
Source: Harmonizome dataset HMDB Metabolites of Enzymes
Set type: metabolite
Association: protein-metabolite associations by manual literature curation
Measurement: association by literature curation

Genes (34):
- LIPG (lipase G, endothelial type)
- MGLL (monoglyceride lipase)
- PNPLA3 (patatin like domain 3, 1-acylglycerol-3-phosphate O-acyltransferase)
- CD36 (CD36 molecule (CD36 blood group))
- APOA5 (apolipoprotein A5)
- CEL (carboxyl ester lipase)
- DGAT2 (diacylglycerol O-acyltransferase 2)
- PNLIPRP1 (pancreatic lipase related protein 1)
- DGAT1 (diacylglycerol O-acyltransferase 1)
- MTTP (microsomal triglyceride transfer protein)
- MOGAT3 (monoacylglycerol O-acyltransferase 3)
- LIPE (lipase E, hormone sensitive type)
- APOB (apolipoprotein B)
- APOA1 (apolipoprotein A1)
- PLB1 (phospholipase B1)
- CPT1A (carnitine palmitoyltransferase 1A)
- MOGAT2 (monoacylglycerol O-acyltransferase 2)
- CPT2 (carnitine palmitoyltransferase 2)
- CETP (cholesteryl ester transfer protein)
- LIPA (lipase A, lysosomal acid type)
- APOC3 (apolipoprotein C3)
- PNLIPRP2 (pancreatic lipase related protein 2 (gene/pseudogene))
- PNLIP (pancreatic lipase)
- CPT1B (carnitine palmitoyltransferase 1B)
- APOA4 (apolipoprotein A4)
- CES1 (carboxylesterase 1)
- P4HB (prolyl 4-hydroxylase subunit beta)
- LIPF (lipase F, gastric type)
- SLC27A1 (solute carrier family 27 member 1)
- APOE (apolipoprotein E)
- PNPLA4 (patatin like domain 4, phospholipase and triacylglycerol lipase)
- LPL (lipoprotein lipase)
- LIPC (lipase C, hepatic type)
- MOGAT1 (monoacylglycerol O-acyltransferase 1)

Gene list: TG(20:4(5Z,8Z,11Z,14Z)/20:5(5Z,8Z,11Z,14Z,17Z)/18:4(6Z,9Z,12Z,15Z))
Link: http://www.hmdb.ca/metabolites/HMDB54303
